Gene list: autophagosome assembly (GO:0000045)
Species: Caenorhabditis elegans
Database: WormEnrichr library Coexpression Predicted GO Biological Process 2018
Set type: genes predicted for the term from their co-expression with genes already linked to it

Genes (102):
- ags-3 (Activator of G protein signaling;TPR_REGION domain-containing protein;Tetratricopeptide repeat protein 28)
- ain-2 (ALG-1)
- alg-2 (Protein argonaute-1)
- arf-1 (ADP-ribosylation factor 1-like 2)
- asd-1 (RRM domain-containing protein)
- ash-2 (B30.2/SPRY domain-containing protein;Set1/Ash2 histone methyltransferase complex subunit ash-2)
- atg-18 (Autophagy-related protein 18)
- atg-2 (Autophagy-related protein 2)
- bath-43
- bir-1 (Chromosomal passenger complex protein bir-1)
- bra-1 (MYND-type domain-containing protein)
- C56E6.2 (Ras-related protein Rab-21)
- cav-1 (Caveolin;Caveolin-1)
- cdc-14 (Tyrosine-protein phosphatase cdc-14)
- cdc-25.2 (M-phase inducer phosphatase;M-phase inducer phosphatase cdc-25.2)
- cdk-4 (Cyclin-dependent kinase 4 homolog)
- cdl-1 (Histone RNA hairpin-binding protein)
- cdt-1 (CDT1 Geminin-binding domain-containing protein)
- cec-4 (Chromo domain-containing protein cec-4)
- ceh-20 (Homeobox protein ceh-20)
- cfz-2 (Frizzled-2)
- chd-3 (Chromodomain-helicase-DNA-binding protein 3 homolog)
- cht-1 (putative endochitinase)
- cks-1 (Cyclin-dependent kinases regulatory subunit)
- coh-1 (Rad21/Rec8-like protein C-terminal eukaryotic domain-containing protein;Rad21_Rec8 domain-containing protein)
- copz-1 (putative coatomer subunit zeta)
- cst-1 (Serine/threonine-protein kinase cst-1 37kDa subunit)
- dct-1 (NIP3 homolog)
- dhhc-1 (Palmitoyltransferase)
- dhhc-10 (Palmitoyltransferase)
- dpff-1 (Zinc finger protein dpff-1)
- dpy-27 (Chromosome condensation protein dpy-27)
- dpy-30 (Dosage compensation protein dpy-30)
- elof-1 (Transcription elongation factor 1 homolog)
- elt-1 (GATA-type domain-containing protein;Transcription factor elt-1)
- epc-1 (Enhancer of polycomb-like protein)
- epg-2 (Ectopic P granules protein 2)
- epg-7 (Autophagy-related protein 11 C-terminal domain-containing protein)
- eya-1 (Protein phosphatase eya-1)
- F33H2.3 (Acidic leucine-rich nuclear phosphoprotein 32-related protein 1)
- flwr-1 (Calcium channel flower)
- fox-1 (Sex determination protein fox-1)
- gei-4 (BZIP domain-containing protein)
- gldi-4 (ZZ-type domain-containing protein)
- gnrr-2 (G-protein coupled receptors family 1 profile domain-containing protein)
- hel-1 (Spliceosome RNA helicase DDX39B homolog)
- his-72 (Histone H3.3 type 2)
- hlh-14 (Helix-loop-helix protein 14)
- hlh-2 (Helix-loop-helix protein hlh-2)
- hmg-1.1 (HMG box domain-containing protein)
- hmg-1.2 (High mobility group protein 1.2)
- hrpa-1 (Heterogeneous nuclear ribonucleoprotein A1)
- ldb-1 (LIM domain-binding protein 1;LIM interaction domain-containing protein)
- lgg-1 (Protein lgg-1)
- lgg-2 (Protein lgg;Protein lgg-2)
- lin-15B (Protein lin-15B)
- lin-66 (GATA-type domain-containing protein)
- lnp-1 (Endoplasmic reticulum junction formation protein lunapark;Endoplasmic reticulum junction formation protein lunapark-1)
- lsy-2 (Zinc finger protein lsy-2)
- mab-20 (Semaphorin-2A)
- mag-1 (Protein mago nashi homolog)
- mdt-18 (Mediator of RNA polymerase II transcription subunit 18)
- mec-8 (RRM domain-containing protein)
- mig-2 (Ras-related C3 botulinum toxin substrate 1;Signal recognition particle protein)
- mls-2 (Homeobox protein mls-2)
- nono-1 (NOPS domain-containing protein;RRM domain-containing protein)
- nrde-3 (Nuclear RNAi defective-3 protein)
- nsy-1 (Mitogen-activated protein kinase kinase kinase nsy-1;mitogen-activated protein kinase kinase kinase)
- ogt-1 (UDP-N-acetylglucosamine--peptide N-acetylglucosaminyltransferase;protein O-GlcNAc transferase)
- pap-1 (Poly(A) polymerase)
- pbrm-1 (Bromo domain-containing protein;HMG box domain-containing protein)
- pha-4 (Defective pharyngeal development protein 4)
- pix-1 (SH3 domain-containing protein)
- pkn-1 (protein kinase C)
- R04A9.7 (Non-specific serine/threonine protein kinase)
- rab-14 (Ras-related protein Rab-14)
- rsp-2 (putative splicing factor, arginine/serine-rich 2)
- rsp-4 (putative splicing factor, arginine/serine-rich 4)
- rsp-6 (putative splicing factor, arginine/serine-rich 6)
- sam-4 (BLOC-1-related complex subunit 5)
- sdn-1 (Syndecan;putative syndecan)
- sel-12 (Presenilin sel-12)
- set-1 (Histone-lysine N-methyltransferase set-1;SET domain-containing protein)
- sex-1 (Steroid hormone receptor family member cnr14)
- skr-1 (Skp1-related protein)
- sli-1 (E3 ubiquitin-protein ligase CBL)
- sms-2 (Phosphatidylcholine:ceramide cholinephosphotransferase 2)
- snr-1 (Small nuclear ribonucleoprotein Sm D3)
- snrp-3 (U1 small nuclear ribonucleoprotein C)
- sorf-1 (Suppressor of organelle fusion 1)
- swan-1 (WD_REPEATS_REGION domain-containing protein)
- swsn-1 (SANT domain-containing protein;SWI/SNF complex subunit SMARCC2;SWIRM-assoc_1 domain-containing protein)
- sys-1 (Beta-catenin homolog sys-1)
- syx-3 (Putative syntaxin-3)
- taf-12 (Transcription initiation factor TFIID subunit 12)
- tam-1 (RING-type domain-containing protein)
- tsp-21 (Tetraspanin-21)
- ubc-16 (Ubiquitin-conjugating enzyme E2 W)
- ubc-3 (UBC core domain-containing protein;UBIQUITIN_CONJUGAT_2 domain-containing protein)
- unc-37 (Transcription factor unc-37)
- unc-84 (Nuclear migration and anchoring protein unc-84)
- vhl-1 (von Hippel-Lindau tumor suppressor homolog)
